microRNA set: Gm15408
Species: Mus musculus
Database: miEAA, NPInter precursor

microRNAs (3):
mmu-mir-222, mmu-mir-34a, mmu-mir-122
